Organism: Xenopus tropicalis
Source: Alliance of Genome Resources disease annotations
Evidence codes: IEA electronic annotation

Associated genes (1):
- LOC100494678 (arachidonate 15-lipoxygenase B): implicated via orthology, IEA based on ALOXE3 (Hsa)

Disease: autosomal recessive congenital ichthyosis 3
An autosomal recessive congenital ichthyosis characterized by mild ichthyosis, fine scales on the scalp, face, trunk and limbs, dark brown adherent scales on the neck, elbow and knees, and hypohydrosis that has material basis in homozygous or compound heterozygous mutation in the ALOXE3 gene on chromosome 17p13.
Identifier: DOID:0060711
Synonyms: ALOXE3-RELATED CONDITION; ARCI3; COLLODION BABY, SELF-HEALING; lamellar ichthyosis 5; lamellar ichthyosis type 5; LI5
Parent terms: is a autosomal recessive congenital ichthyosis
